Organism: Homo sapiens
Source: Enrichr library PFOCR Pathways 2023
Set type: genes read from a pathway figure of a published paper
Resource: https://pfocr.wikipathways.org/

Genes (15):
AXIN2, CCND1, DKK1, EZH2, FOXM1, HDAC1, LGR5, MMP2, MYC, SATB1, TCF4, TCF7, TCF7L2, TLE1, TRIB3

Gene set: PMC7564852 F3
Study: PMC7564852
